Disease: tuberous sclerosis
Species: Homo sapiens
Database: Rat Genome Database disease ontology annotations
Description: A hamartoma syndrome that is characterized by the growth of numerous noncancerous tumors in many parts of the body.
Identifier: DOID:13515
Synonyms: adenoma sebaceum; Bourneville's Disease; Bourneville's Syndrome; Bourneville disease; Bourneville phacomatosis; Bourneville phakomatosis
Parent terms: is a autosomal dominant disease; is a hamartoma syndrome; is a Multiple Primary Neoplasms; is a Nervous System Heredodegenerative Disorders; is a Neurocutaneous Syndromes; is a Malformations of Cortical Development, Group I; is a Hereditary Neoplastic Syndromes
Child terms with annotated genes: tuberous sclerosis 1 (3); tuberous sclerosis 2 (3)
Evidence codes: EXP inferred from experiment; IAGP association of genotype and phenotype; IEP expression pattern; ISO sequence orthology; ISS sequence or structural similarity

Genes annotated directly (9):
- BMP4 (bone morphogenetic protein 4): IEP PMID:22752548
- EIF4EBP1 (eukaryotic translation initiation factor 4E binding protein 1): treatment, ISO PMID:12384518
- FLNA (filamin A): IEP PMID:25277454
- IFNG (interferon gamma): EXP from CTD PMID:16845661
- MMP9 (matrix metallopeptidase 9): IEP PMID:22459050
- ROBO3 (roundabout guidance receptor 3): IAGP from ClinVar
- TGFBR2 (transforming growth factor beta receptor 2): IAGP from ClinVar PMID:25741868
- TSC1 (TSC complex subunit 1): EXP from CTD PMID:18345974; IAGP from ClinVar; IAGP from ClinVar PMID:00224510; 40 more | susceptibility, IAGP PMID:9242607
- TSC2 (TSC complex subunit 2): EXP from CTD PMID:10732801; IAGP from ClinVar; IAGP from ClinVar PMID:10090883; 69 more

Further genes annotated to more specific terms (2):
- VHL (von Hippel-Lindau tumor suppressor)
- PI4KA (phosphatidylinositol 4-kinase alpha)
